Organism: Homo sapiens
Source: Enrichr library DisGeNET
Set type: genes associated with a disease
Resource: https://www.disgenet.org

Genes (12):
- APRT (adenine phosphoribosyltransferase)
- DEFB1 (defensin beta 1)
- ELN (elastin)
- HMGB1 (high mobility group box 1)
- IFNA1 (interferon alpha 1)
- IFNA13 (interferon alpha 13)
- IL17A (interleukin 17A)
- IL6 (interleukin 6)
- S100A7 (S100 calcium binding protein A7)
- SSRP1 (structure specific recognition protein 1)
- TNF (tumor necrosis factor)
- TRIM21 (tripartite motif containing 21)

Gene set: Congenital emphysema
